Organism: Homo sapiens
Source: Probes & Drugs

Targets (6):
- TSHR (thyroid stimulating hormone receptor): biochemical pActivity 4.5
- HSD17B10 (hydroxysteroid 17-beta dehydrogenase 10): biochemical pActivity 4.6
- FTL (ferritin light chain): biochemical pActivity 4.4
- RORC (RAR related orphan receptor C): biochemical pActivity 5.0
- ALDH1A1 (aldehyde dehydrogenase 1 family member A1): biochemical pActivity 4.7
- HPGD (15-hydroxyprostaglandin dehydrogenase): biochemical pActivity 4.6

Compound: PD232154
